# regulation of synaptic plasticity by receptor localization to synapse (GO:1900383)

Organism: Mus musculus
Source: miEAA, GO Annotations indirect mature

microRNAs (5):
- mmu-miR-674-5p
- mmu-miR-3059-5p
- mmu-miR-3473d
- mmu-miR-340-5p
- mmu-miR-26a-5p
